Organism: Xenopus laevis
Source: Alliance of Genome Resources disease annotations
Evidence codes: IEA electronic annotation

Associated genes (2):
- atp2b3.L (ATPase, Ca++ transporting, plasma membrane 3 L homeolog): implicated via orthology, IEA based on ATP2B3 (Hsa)
- atp2b3.S (ATPase, Ca++ transporting, plasma membrane 3 S homeolog): implicated via orthology, IEA based on ATP2B3 (Hsa)

Disease: X-linked spinocerebellar ataxia 1
An X-linked cerebellar ataxia characterized by hypotonia at birth, delayed motor development, gait ataxia, difficulty standing, dysarthria, and slow eye movements that has material basis in hemizygous mutation in the ATP2B3 gene on chromosome Xq28.
Identifier: DOID:0111829
Synonyms: ATP2B3-RELATED DISORDER; Olivopontocerebellar Atrophy, X-Linked; OPCAX; OPCA, X-Linked; SCAX1; X-linked progressive cerebellar ataxia
Parent terms: is a X-linked recessive disease; is a X-linked cerebellar ataxia; is a olivopontocerebellar atrophy; is a Spinocerebellar Ataxias
